Organism: Homo sapiens
Source: CellMarker 2.0
Tissue: Adipose tissue
Condition: normal

Marker genes (7):
- CD34 (CD34 molecule): company (PMID )
- CSPG4 (chondroitin sulfate proteoglycan 4): reported as NG2; experiment (PMID 27547374, 28376684)
- ENG (endoglin): company (PMID )
- MCAM (melanoma cell adhesion molecule): reported as CD146; company (PMID ); experiment (PMID 27547374, 28376684)
- NGFR (nerve growth factor receptor): reported as CD271; company (PMID )
- PECAM1 (platelet and endothelial cell adhesion molecule 1): reported as CD31; company (PMID )
- PTPRC (protein tyrosine phosphatase receptor type C): reported as CD45; company (PMID )

Cell type: Pericyte, Adipose tissue
Cell Ontology: CL:0000669
Papers: Angiogenic and anti-inflammatory properties of micro-fragmented fat tissue and its derived mesenchymal stromal cells. Vascular cell 2016 (PMID 27547374) | Equine Mesenchymal Stromal Cells Retain a Pericyte-Like Phenotype. Stem cells and development 2017 (PMID 28376684)
